Organism: Mus musculus
Source: Mouse Genome Informatics, Mammalian Phenotype annotations of single-gene genotypes

Genes whose perturbation gives this phenotype (14):
- Oprm1 (opioid receptor, mu 1): Oprm1<tm1Lyu>/Oprm1<tm1Lyu> PMID:9126934; Oprm1<tm1Lyu>/Oprm1<+> PMID:9126934
- Timd4 (T cell immunoglobulin and mucin domain containing 4): Timd4<tm1Kuch>/Timd4<tm1Kuch> PMID:20368430
- Cd28 (CD28 antigen): Cd28<tm1Pjl>/Cd28<tm1Pjl> PMID:12752681
- Ifngr1 (interferon gamma receptor 1): Ifngr1<tm1Agt>/Ifngr1<tm1Agt> PMID:15902435
- Ifng (interferon gamma): Ifng<tm1Ts>/Ifng<tm1Ts> PMID:8456300
- Ccne1 (cyclin E1): Ccne1<tm1Jro>/Ccne1<tm1Jro> PMID:16023597
- Pomc (pro-opiomelanocortin-alpha): Pomc<tm1Low>/Pomc<tm1Low> PMID:12458044
- Cdkn2a (cyclin dependent kinase inhibitor 2A): Cdkn2a<tm2.1Rdp>/Cdkn2a<tm2.1Rdp> PMID:11544531
- Ptpn6 (protein tyrosine phosphatase, non-receptor type 6): Ptpn6<me>/Ptpn6<me> PMID:2884254
- Eef1e1 (eukaryotic translation elongation factor 1 epsilon 1): Eef1e1<Gt(OST377244)Lex>/Eef1e1<+> PMID:15680327
- Tnfrsf9 (tumor necrosis factor receptor superfamily, member 9): Tnfrsf9<tm1Byk>/Tnfrsf9<tm1Byk> PMID:12752681
- Rnf128 (ring finger protein 128): Rnf128<tm1Cdon>/Rnf128<tm1Cdon> PMID:20493730
- Trp53 (transformation related protein 53): Trp53<tm1.2Awbr>/Trp53<tm1.2Awbr> PMID:21411755
- Flg (filaggrin): Flg<ft>/Flg<ft> PMID:19349982

Phenotype: increased splenocyte proliferation
increase in the expansion rate of a splenocyte cell population by cell division
Identifier: MP:0009336
Synonyms: increased spleen cell proliferation
Parent terms: is a increased cell proliferation; is a abnormal splenocyte proliferation
